Organism: Schizosaccharomyces pombe
Source: PomBase single-locus phenotype annotations

Genes whose perturbation gives this phenotype (1):
- pik1 (1-phosphatidylinositol 4-kinase Pik1): pik1-11 (amino_acid_mutation, Not assayed or wild type, microscopy) PMID:37815455

Phenotype: increased cellular phosphatidylinositol-4,5-bisphosphate level
A cell phenotype observed in the vegetative growth phase of the life cycle in which the amount of phosphatidylinositol-4,5-bisphosphate measured in a cell is higher than normal.
Identifier: FYPO:0008040
Synonyms: increased phosphatidylinositol-4,5-bisphosphate level in cell
Parent terms: is a increased cellular phosphoinositide level
